# lipopolysaccharide receptor complex

Organism: Macaca mulatta
Source: Gene Ontology annotations
Aspect: cellular component
Evidence codes: IBA biological aspect of ancestor; IEA electronic annotation

A multiprotein complex that consists of at least three proteins, CD14, TLR4, and MD-2, each of which is glycosylated and which functions as a lipopolysaccharide (LPS) receptor that primes the innate immune response against bacterial pathogens.

Genes annotated directly (4):
- TRIL (TLR4 interactor with leucine rich repeats): part of, IBA; IEA
- CD14 (CD14 molecule): part of, IBA; IEA
- TLR4 (toll like receptor 4): part of, IBA; IEA
- LY96 (lymphocyte antigen 96): part of, IEA; IBA

Identifier: GO:0046696
Synonyms: LPS receptor complex
Parent terms: is a signaling receptor complex; is a membrane protein complex
